Disease: Hereditary Sensory Autonomic Neuropathy, Type 2
Species: Homo sapiens
Database: DisGeNET, curated associations
UMLS: C0020072
Class: Disease or Syndrome

Associated genes (5):
- RETREG1 (reticulophagy regulator 1): score 0.41; CTD; 1 papers
- DNMT1 (DNA methyltransferase 1): score 0.30; CTD; 1 papers
- NGF (nerve growth factor): score 0.30; CTD; 0 papers
- NTRK1 (neurotrophic receptor tyrosine kinase 1): score 0.30; CTD; 0 papers
- SCN9A (sodium voltage-gated channel alpha subunit 9): score 0.30; ORPHANET; 1 papers
